microRNA set: wound healing, spreading of cells (GO:0044319)
Species: Rattus norvegicus
Database: miEAA, GO Annotations indirect mature

microRNAs (5):
rno-miR-107-3p rno-miR-10b-5p rno-miR-133a-5p rno-miR-138-5p rno-miR-141-3p
